# response to muramyl dipeptide

Organism: Homo sapiens
Source: Harmonizome dataset GO Biological Process Annotations 2025
Set type: biological process
Association: gene-biological process associations from curated gene annotations
Measurement: association by literature curation

Any process that results in a change in state or activity of an organism (in terms of movement, secretion, enzyme production, gene expression, etc.) as a result of a muramyl dipeptide stimulus. Muramyl dipeptide is derived from peptidoglycan. (Gene Ontology, GO_0032495)

Genes (14):
- NOD2 (nucleotide binding oligomerization domain containing 2)
- NLRP1 (NLR family pyrin domain containing 1)
- RIPK2 (receptor interacting serine/threonine kinase 2)
- NOD1 (nucleotide binding oligomerization domain containing 1)
- IRF5 (interferon regulatory factor 5)
- PTPN22 (protein tyrosine phosphatase non-receptor type 22)
- CHMP5 (charged multivesicular body protein 5)
- LDOC1 (LDOC1 regulator of NFKB signaling)
- INAVA (innate immunity activator)
- TRIM41 (tripartite motif containing 41)
- ARHGEF2 (Rho/Rac guanine nucleotide exchange factor 2)
- ERBIN (erbb2 interacting protein)
- VIM (vimentin)
- NAGK (N-acetylglucosamine kinase)

Link: http://amigo.geneontology.org/amigo/term/GO:0032495
